# neurexin family protein binding

Organism: Gallus gallus
Source: Gene Ontology annotations
Aspect: molecular function
Evidence codes: IBA biological aspect of ancestor; IEA electronic annotation

Binding to a neurexin, a synaptic cell surface protein related to latrotoxin receptor, laminin and agrin. Neurexins act as cell recognition molecules at nerve terminals.

Genes annotated directly (1):
- SYTL4 (synaptotagmin like 4): enables, IBA; IEA

Genes annotated directly: enables, IBA (5):
SYTL5, SYTL1, SYTL2L, SYTL2, SYTL3

Genes annotated directly: enables, IEA (6):
- CA10 (carbonic anhydrase 10)
- CLSTN3 (calsyntenin 3)
- CPE (carboxypeptidase E)
- NLGN1 (neuroligin 1)
- NLGN3 (neuroligin 3)
- NLGN4 (neuroligin 4)

Identifier: GO:0042043
Parent terms: is a signaling receptor binding
